PD133463
Homo sapiens, Probes & Drugs

Targets (9):
- ADRA1A (adrenoceptor alpha 1A): biochemical pActivity 7.18
- ADRA1B (adrenoceptor alpha 1B): biochemical pActivity 7.18
- ADRA1D (adrenoceptor alpha 1D): biochemical pActivity 7.18
- DRD2 (dopamine receptor D2): biochemical pActivity 6.86
- HTR1A (5-hydroxytryptamine receptor 1A): biochemical pActivity 9.48; cellular pActivity 8.53
- HTR2A (5-hydroxytryptamine receptor 2A): biochemical pActivity 6.38
- HTR2B (5-hydroxytryptamine receptor 2B): biochemical pActivity 6.38
- HTR2C (5-hydroxytryptamine receptor 2C): biochemical pActivity 6.38
- SIGMAR1 (sigma receptor chaperone 1): biochemical pActivity 7.0
